Organism: Macaca mulatta
Source: Gene Ontology annotations
Aspect: biological process
Evidence codes: IBA biological aspect of ancestor; IEA electronic annotation

Genes annotated directly: involved in, IEA (17):
SLC17A3, SLC4A8, SLC4A7, SLC4A9, GPR89A, VDAC1, SLC26A11, CLIC5, SLC4A4, PANX1, SLC4A3, SLC4A5, SLC19A1, SLC4A2, VDAC2, VDAC3, SLC4A10

Genes annotated directly: involved in, IBA; IEA (5):
- LRRC8A (leucine rich repeat containing 8 VRAC subunit A)
- LRRC8C (leucine rich repeat containing 8 VRAC subunit C)
- LRRC8B (leucine rich repeat containing 8 VRAC subunit B)
- LRRC8D (leucine rich repeat containing 8 VRAC subunit D)
- LRRC8E (leucine rich repeat containing 8 VRAC subunit E)

Further genes annotated to more specific terms (92):
ANO1, ANO10, ANO3, ANO4, ANO5, ANO6, ANO7, ANO8, AQP6, BEST1, BEST2, BEST3, BEST4, CFTR, CLCA1, CLCA2, CLCA4, CLCC1, CLCN1, CLCN2, CLCN3, CLCN4, CLCN5, CLCN6, CLCN7,
CLCNKB, CLIC1, CLIC2, CLIC3, CLIC4, CLIC6, GABRA1, GABRA2, GABRA3, GABRA4, GABRA5, GABRA6, GABRB1, GABRB2, GABRB3, GABRD, GABRE, GABRG1, GABRG2, GABRG3, GABRP, GABRQ, GABRR1, GABRR2, GABRR3,
GLRA1, GLRA2, GLRA3, GLRA4, GLRB, KCNK1, LOC100425888, LOC703259, LOC715292, MFSD8, SLC12A1, SLC12A2, SLC12A3, SLC12A4, SLC12A5, SLC12A6, SLC12A7, SLC12A8, SLC12A9, SLC18B1, SLC1A1, SLC1A3, SLC26A1, SLC26A10, SLC26A2,
SLC26A3, SLC26A4, SLC26A5, SLC26A6, SLC26A7, SLC26A8, SLC26A9, SLC4A1, SLC5A5, SLC5A6, SLC6A1, SLC6A2, TMC4, TTYH1, TTYH2, TTYH3, VWF

GO term: monoatomic anion transmembrane transport
The process in which a monoatomic anion is transported across a membrane. Monatomic anions (also called simple anions) are negatively charged ions consisting of exactly one atom.
Identifier: GO:0098656
Synonyms: anion transmembrane transport
Parent terms: is a monoatomic anion transport; is a monoatomic ion transmembrane transport
Child terms with annotated genes: chloride transmembrane transport (95); iodide transmembrane transport (2)
